GO term: G protein-coupled glutamate receptor binding
Species: Macaca mulatta
Database: Gene Ontology annotations
Description: Binding to a G protein-coupled glutamate receptor (a metabotropic glutamate receptor).
Identifier: GO:0035256
Synonyms: G-protein coupled glutamate receptor binding; metabotropic glutamate receptor binding
Parent terms: is a G protein-coupled receptor binding; is a glutamate receptor binding
Child terms with annotated genes: type 2 metabotropic glutamate receptor binding (1); type 3 metabotropic glutamate receptor binding (1); type 5 metabotropic glutamate receptor binding (2)
Aspect: molecular function
Evidence codes: IBA biological aspect of ancestor; IEA electronic annotation

Genes annotated directly (3):
- HOMER1 (homer scaffold protein 1): enables, IEA
- HOMER2 (homer scaffold protein 2): enables, IEA; IBA
- HOMER3 (homer scaffold protein 3): enables, IBA; IEA

Further genes annotated to more specific terms (3):
NECAB2 PRNP NHERF1
